Organism: Aspergillus nidulans FGSC A4
Source: Gene Ontology annotations
Aspect: biological process
Evidence codes: IBA biological aspect of ancestor

Genes annotated directly (2):
- ANIA_02686 (DASH complex subunit DAD1): involved in, IBA
- ANIA_00143 (DASH complex subunit DAD3 family protein): involved in, IBA

Further genes annotated to more specific terms (3):
cdcA, ANIA_03450, ANIA_05815

GO term: positive regulation of attachment of spindle microtubules to kinetochore
Any process that activates or increases the frequency, rate or extent of the attachment of spindle microtubules to the kinetochore.
Identifier: GO:0051987
Synonyms: up regulation of attachment of spindle microtubules to kinetochore; up-regulation of attachment of spindle microtubules to kinetochore; upregulation of attachment of spindle microtubules to kinetochore
Parent terms: is a positive regulation of chromosome segregation; is a regulation of attachment of spindle microtubules to kinetochore
Regulates: positively regulates attachment of spindle microtubules to kinetochore
Child terms with annotated genes: positive regulation of attachment of mitotic spindle microtubules to kinetochore (2); positive regulation of spindle attachment to meiosis I kinetochore (1)
